Organism: Homo sapiens
Source: ChEA3, GTEx co-expression library
Content: the 300 genes whose expression follows the factor's most closely across GTEx samples

Co-expressed genes (300):
WDR90, STK36, IFT172, SUPT5H, BRD8, ATXN2L, PARP6, CCDC74B, SRRT, GGA1, CCDC154, IFT122, LMBR1L, PRRC2A, MROH7, MDC1, FBRS, TTC21A, TSNAXIP1, ALMS1, TDRD10, IFT88, DNAH14, FBF1, MBD1,
CCDC180, DNALI1, C20orf96, PWRN1, MOV10L1, INTS1, TTC12, CEP164, SPATA20, DHX30, DNHD1, STK33, KCTD19, SYMPK, PCSK4, ZNF541, EP400P1, CCDC157, SLC6A16, MDH1B, FAR2P1, TRIM28, PTDSS2, ZCWPW1, NPAP1,
EXD1, SPATA7, COX6B2, GPR135, DMRTC2, DUSP15, IQCN, AP4M1, CCDC74A, OSCP1, SF3B2, NELFE, SUGP2, SPATA33, MAJIN, CCDC188, CCDC158, LRCH4, EFCAB6, ADAD2, PHKG2, CEP162, CCDC24, CCDC116, YBX2,
MARCHF11, TCAM1P, DYRK4, CCHCR1, EGLN2, LRRC27, FKBP6, DNAI7, JHY, ABCA17P, FBXW5, LINC00930, C1orf56, LINC00661, IZUMO4, IHO1, ISYNA1, FAM53A, GLB1L, KRABD1, RNF17, DPY19L2P2, GPR137, FANK1, DXO,
PJVK, RBMXL2, PFN4, STK31, ALKBH7, LEF1-AS1, DMRTB1, LRTOMT, C19orf44, KLHDC9, IFT57, SWI5, CATSPERE, TDRD5, MEX3B, COX8C, FER1L5, C16orf90, FAM229A, KASH5, DDX4, EID3, ZMYND10, RIBC1, DSCR8,
LINC01606, MEIOB, POMT1, ZNF19, WDR97, CCDC172, NUP210L, SYCE3, SYNGR4, ANKRD42, SPDYA, NPIPB6, SPINK2, INCA1, CEP43, FNDC11, DNAAF8, CATSPERG, SPACA9, ODAD4, PHF7, LRWD1, DRICH1, STKLD1, CCDC87,
DRC10, COPRS, LRRC36, SLC25A3P1, HORMAD2, CFAP99, SHCBP1L, STPG3, FAM228A, QRICH2, SYCE1L, ODF2, TSGA10, AURKC, BAG6, LINC02901, ATP8B3, SPATA8, LRRC37A3, FBXO15, FAM230I, AGBL5, FBXO24, LINC00567, IQUB,
C1orf167, SPATA6, LINC01206, TBL2, CCDC181, SHARPIN, CMTR1, C9orf43, WDR87, SPATA31D1, MARCHF10, NUTM1, MAEL, TMEM191A, CHCT1, MFSD6L, C5orf47, DEUP1, ZPBP2, ASZ1, CLBA1, TERB1, DNAJC5G, SAYSD1, DDX43,
LINC01015, RBAKDN, DNM1P46, TESMIN, GOLGA2P9, TTC23L, OR2H1, SPACA3, STAG3, PILRB, ODAD2, RPL10L, GSTM3, LINC01838, SPATA22, HDAC6, RSPH6A, TMEM239, USP29, RNF38, TMEM191C, CFAP36, RNF126P1, IRGC, POMT2,
FAM221B, TUBA3C, ACTL7B, CATSPERD, C16orf96, ZPBP, RFPL3S, ACRBP, H1-7, DBF4B, SYCE1, NUPR2, ANKMY1, RAB11FIP5, NAA11, PROCA1, TBC1D28, SMC1B, TMEM270, SLFNL1, SPMIP5, ZNF546, GDPD4, TDRG1, C20orf141,
TTLL10, SPACA1, GPX4, ZCCHC14, HSF1, CCDC42, SRRM2-AS1, TEX38, LINC00837, ZC2HC1C, TMEM210, GARIN5B, LINC01191, SYCP2, DYNLRB2, TULP2, ATP8B5P, LINC00477, SPACA4, UBL4B, PIH1D2, ZNF473, PRR23A, SYCP3, C5orf58,
PRPS1L1, HDGFL1, FAM186B, TSACC, VRK3, ZNRF4, IFT140, HSF2BP, SAXO5, TMEM225B, CPA5, KLHL10, CCER1, SMKR1, ACR, FAM217A, TEKT3, WBP2NL, WDR62, ASXL3, CCDC110, LYZL4, ERICH2, BRD2, LRRC56

Transcription factor: PHF1 (PHD finger protein 1)
